Set: PMC10290283-biol-2022-0622-sm3.pdf-481-SRY SRY
Species: Homo sapiens
Database: Enrichr library Rummagene transcription factors
Study: PMC10290283
Set type: gene sets mined from supplementary tables of open-access papers
Resource: https://rummagene.com/

Genes (53):
LIPK, GGT3P, ABCB11, KIR2DS2, HOXC5, GC, OR6K6, FOXD3, KIR3DS1, KIR2DL5A, KIR2DL4, IZUMO3, SPRR2G, KRT82, GGT1, SPRR2D, KIR2DS5, KIR2DP1, IL3, KIR3DP1, RDH8, KIR2DL5B, LGALS7, TMPRSS2, ARL14EPL,
GGTLC1, LGALS7B, GGTLC3, KIR2DS1, SPRR2B, KIR2DS4, KIR3DL3, KIR3DL1, IAPP, MS4A2, DLK1, PTH, SPRR2E, SPRR2A, KIR3DL2, KIR2DS3, PNLIPRP2, KIR2DL2, REG4, KIR2DL1, ACTRT1, KRTAP7-1, SPRR2F, GGT2P, KIR2DL3,
LRIT1, AMBN, GGTLC2
